sequence-specific single stranded DNA binding
Bos taurus, Gene Ontology annotations

Binding to single-stranded DNA of a specific nucleotide composition.

Identifier: GO:0098847
Parent terms: is a single-stranded DNA binding; is a sequence-specific DNA binding
Child terms with annotated genes: single-stranded telomeric DNA binding (10)
Aspect: molecular function
Evidence codes: IEA electronic annotation

Genes annotated directly (1):
- PCBP1 (poly(rC) binding protein 1): enables, IEA

Further genes annotated to more specific terms (10):
CTC1, F1N235, HNRNPA1, HNRNPA2B1, LOC538435, POT1, RAD50, STN1, TERF2, TERF2IP
